Organism: Homo sapiens
Source: ChEA3 tissue library, upper GI
Content: genes co-expressed with the factor in samples of this tissue

Co-expressed genes (300):
FBP2P1 GAGE12F GAGE12G IGHEP1 CTD-2319I12.9 AC171558.3 IFNA21 OR8K1 RP11-97O12.3 RP11-809H16.3 CTD-2325K12.1 TCP11X2 VN1R78P RP11-325L12.3 RP11-109G23.1 SLC6A18 SEPHS1P1 DEFB105A RP11-393K12.4 NXPH2 RPL36P19 RPL23AP4 PADI6 RP11-11M20.2 RP11-347C12.8
TMX2-CTNND1 RP11-65B23.5 CH507-42P11.2 EFCAB9 RP11-698E18.1 CENPVL1 RP11-141O19.1 DEFB105B RP11-175M2.1 SLFN14 KRTAP1-3 TTC39DP FABP5P15 RP11-665C14.1 OR9N1P MTATP6P4 AC097359.2 RP13-93L13.1 AGGF1P1 MTCO3P15 RP11-236P24.1 ZSCAN5DP HNRNPA1P53 RP11-579O24.1 PVALB
RP11-187C18.4 RP1-151B14.9 LMO1 AC072052.7 HNRNPA1P68 RBM48P1 RP11-266E8.2 RP11-688D15.1 RP11-539G18.1 RP11-374M1.11 TMA16P1 RP11-420K14.1 OR52T1P KRT18P54 CTA-714B7.4 C6orf15 RP11-503I22.2 AC004920.2 CTC-503J8.2 RANP2 RP11-640N20.1 DPRXP7 RP11-573D15.1 AC243945.1 RPS3AP15
AC115283.1 DUX4L19 RP11-157D18.2 RP11-330C7.3 CTC-250P20.1 AL355480.1 CTD-3107M8.1 RP11-601I15.1 RPL31P41 KB-1562D12.3 RP11-265D20.1 DUX4L46 GHC-210E9.2 HMGB1P46 RP3-405J10.2 RPS29P2 RP11-310H4.6 AKR1B1P2 AC005740.3 ACTBP12 RP11-134G8.2 AL008723.1 RP11-452K20.1 RP11-420C9.1 MRPS21P6
KB-1042C11.1 SAP18P3 CCNB1IP1P1 RP11-34P1.4 AC009963.5 ALDH16A1 FCRL6 RP11-449H3.2 NDUFS5P3 RP11-85L21.5 RP11-19G24.2 TMEM229A RP11-263K4.1 RPL31P3 PPIAP7 AC019084.7 TDGP1 RP11-793I11.1 RP11-573G6.2 RP11-24M17.3 AC079199.2 RPL23AP72 MYL6P3 CH17-140K24.5 RP11-132G19.3
RP11-476M19.1 RP11-30B1.1 CDRT15P14 BFSP2 MYL6P4 KLF7P1 RPL21P65 RP1-52D1.1 HNRNPA1P34 RP11-30K9.7 ISCA1P1 RP11-234P3.4 AC055733.1 PTCRA RNF17 RPL31P59 MTCO1P3 GAPDHP33 OR51B6 RP11-361A23.2 AC008280.3 TSPO2 RPS29P12 DBH RP11-1180F24.1
RP11-244C20.2 HMGN2P24 AC007163.1 ARPC3P2 KRT18P18 CTC-463N11.1 HTR3A BTF3P11 PPIAP24 LAMTOR3P2 RP11-342L8.2 PPM1K GAPDHP23 RPL37P1 RP11-520P18.1 AL022237.3 GSTA10P KATNBL1P4 RP11-69L16.3 AC012354.8 PPIAP10 AP001425.14 TMPRSS11CP FAM162B RPL12P32
COX5BP1 AC104057.1 RP11-420L9.2 RP11-553E24.1 RPS27P14 SYNGR4 IL11 RCN1P1 RP3-461F17.1 SLC25A5P8 HSPE1P5 CTC-575D19.1 GAGE12E ATP5PDP2 MESTP4 RP11-356I18.1 OTOF NPM1P35 RPS15AP25 GLYATL1P1 RP11-401F2.2 ASNSP3 MTCO2P8 IL22RA2 RP11-1084A12.1
AC083863.5 RP11-481K16.2 PDYN RP11-305L7.5 OLFM5P POU4F2 BTNL10P RP11-331N16.1 RP5-1057J7.1 RPL29P14 RP11-322E11.1 RP11-543B16.2 RP11-454L9.2 AC016142.1 AC104981.1 AL133335.1 PPIAP25 MYL6P5 RP11-956J14.2 RP11-296C13.1 TMSB15B RP11-291L19.1 RP11-294O2.1 HNRNPA1P51 RP11-744D14.1
AC017083.2 FTH1P22 EIF4BP5 FGF12 GAPDHP31 WI2-89927D4.1 RP11-435P24.2 BTF3P13 RP11-201O14.2 ANP32AP1 HMGN1P35 SYNPR SEZ6 RPL7AP64 CTD-2218G20.1 RP11-60C6.5 AQP6 OXGR1 AC109829.2 RP11-381E24.1 RP11-588L15.1 RPL7P56 RCC2P1 AC018892.3 CATSPERT
RPS26P2 KRT18P20 HBG2 CYCSP35 RPS20P10 EIF4A1P10 NPY2R TPM3P8 HBA1 ZNF491 RP1-37N7.5 DUTP1 SPATA31C2 CNKSR2 RP11-466F5.4 CD47 DNAJB5P1 TMSB4XP1 PRSS42P HSPD1P18 AC104389.1 HOXC5 KRT18P13 RP11-630D6.1 ART5
RP11-230C9.1 RPL38P1 DDX18P6 DACT2 AC009474.2 SENP2 FTLP12 NPM1P41 TAS2R14 WNT3 AC109486.1 C19orf73 FCN2 RNF152 PCDH19 TUBAP2 AC066615.1 STAC TNPO1P1 CTC-340A15.1 RP11-52I18.1 CCR3 PCDHGA12 DSEL INPP5F

Transcription factor: SOX3 (SRY-box transcription factor 3)
